Organism: Homo sapiens
Source: DisGeNET, all sources
Class: Disease or Syndrome

Score 0.3 or more (1):
- TIMP3 (TIMP metallopeptidase inhibitor 3)

Score 0.1 to 0.3 (1):
- SYN3 (synapsin III)

Score below 0.1, mostly text-mined (14):
RPE, ELN, EFEMP1, FGF2, KDR, MMP2, SMS, TIMP1, VEGFA, BEST1, ATP6V1H, MFRP, C1QTNF5, RSS

Disease: FUNDUS DYSTROPHY, PSEUDOINFLAMMATORY, OF SORSBY
UMLS: C1850938
